Purine-containing Compound Catabolic Process (GO:0072523)
Homo sapiens, Enrichr library GO Biological Process 2026

Set type: genes annotated to a Gene Ontology biological process
Resource: http://www.geneontology.org/

Genes (15):
ACAT1, DNPH1, DPYD, FITM2, MLYCD, NME1, NT5C1B, NUDT1, NUDT15, NUDT19, NUDT7, NUDT8, SUCLA2, SUCLG1, SUCLG2
